Phenotype: abnormal lipogenesis
Species: Mus musculus
Database: Mouse Genome Informatics, Mammalian Phenotype annotations of single-gene genotypes
Description: any anomaly in the chemical reactions and pathways resulting in the formation of lipids
Identifier: MP:0020866
Synonyms: abnormal lipid anabolism; abnormal lipid biosynthesis; abnormal lipid biosynthetic process; abnormal lipid formation; abnormal lipid synthesis
Parent terms: is a abnormal lipid metabolism
Child terms with annotated genes: increased lipogenesis (4); decreased lipogenesis (8)

Genes whose perturbation gives this phenotype (1):
- Acsl6 (acyl-CoA synthetase long-chain family member 6): Acsl6<tm1.1Jeme>/Acsl6<tm1.1Jeme> PMID:30401738

Further genes annotated to more specific terms (10):
Akr1b8 C2cd5 Ccdc92 Cyth3 Gm16364 Gpr61 Hsd17b13 Ilrun Mirc13 Sar1b
